UBE2E1 (Homo sapiens): relations recorded in MSigDB transcription factor motif sets

UBE2E1 has its expression controlled by CBFA2T2; CBFA2T3; FOXJ2; HAND1; MYOD1; RREB1; SMAD4; TCF3; ZEB1.